# CACNG2

Organism: Homo sapiens
Source: Harmonizome dataset Pathway Commons Protein-Protein Interactions
Set type: interacting protein
Association: protein-protein associations from low-throughput or high-throughput protein-protein interaction data
Measurement: association by data aggregation

calcium channel, voltage-dependent, gamma subunit 2. The protein encoded by this gene is a type I transmembrane AMPA receptor regulatory protein (TARP). TARPs regulate both trafficking and channel gating of the AMPA receptors. This gene is part of a functionally diverse eight-member protein subfamily of the PMP-22/EMP/MP20 family. This gene is a susceptibility locus for schizophrenia. [provided by RefSeq, Dec 2010] (NCBI Entrez Gene Database, 10369)

Genes (109):
MYL9, CNGA1, TPM3, DLG1, STX1A, MYH8, MYL6B, DLG2, NFATC2, SYT1, SORBS1, PPP3CB, PPFIA3, GRIA1, PRKCD, SYT5, TLN1, TNNC1, DLG3, MYL4, TNNT2, MYL2, MYBPC3, SRPK2, CAMK2A,
GRIN1, TNNC2, PRKCB, VCL, SNAP25, TPM1, RASGRP1, SLC17A7, NFATC1, CAMK2G, RASGRP2, GRIA3, TSPOAP1, CNGB1, PPFIA1, NFATC3, CALM1, RASGRP4, TPM4, TPM2, PPP3R1, GRIN2C, PRKACA, ACTG2, UNC13B,
CPLX1, ACTN3, PRKCZ, TNNT1, PRKCA, TTN, VIM, MYBPC1, RASGRF2, MYH11, TNNI1, PPFIA2, CAMK2B, PPP3CA, NEB, TMOD1, VAMP2, RAB3A, MYH3, PYGM, GRIN2D, ITGB5, PLA2G4A, ACTN2, ITGA1,
AKAP9, CAMK2D, RHO, PYGB, DES, NEFL, TNNI2, MYL1, MYH6, GRIN2A, MYL3, PYGL, GRIA4, MYBPC2, SORBS3, RIMS1, MYL6, LMOD1, RASGRF1, DLG4, TNNT3, MYL12B, PXN, DMD, PPFIA4,
ACTA2, GRIA2, STXBP1, GRIN2B, APP, CALD1, PATJ, TCAP, TNNI3

Link: http://www.ncbi.nlm.nih.gov/gene/10369
